# Nestor-Guillermo progeria syndrome

Organism: Caenorhabditis elegans
Source: Alliance of Genome Resources disease annotations
Evidence codes: IEA electronic annotation; IMP mutant phenotype

A progeroid syndrome that is characterized by lipoatrophy, osteoporosis, and very severe osteolysis. Patients have no cardiovascular impairment, diabetes mellitus, or hypertriglyceridemia, but suffer profound skeletal abnormalities that affect their quality of life and that has material basis in homozygous mutation in the BANF1 gene on chromosome 11q13. Onset is after 2 years of age.

Associated genes (1):
- baf-1 (Barrier-to-autointegration factor 1): implicated via orthology, IEA based on BANF1 (Hsa), baf (Dme) | implicated, IMP (bq19) PMID:39367234

Identifier: DOID:0081334
Synonyms: NGPS; PROGERIA SYNDROME, CHILDHOOD-ONSET, WITH OSTEOLYSIS; PSCOO
Parent terms: is a autosomal recessive disease; is a progeroid syndrome; is a Progeria Syndrome, Childhood-Onset; is a Osteolysis
